Organism: Homo sapiens
Source: Probes & Drugs

Targets (4):
- PDE4D (phosphodiesterase 4D): inhibitor; biochemical pActivity 6.82
- PDE4C (phosphodiesterase 4C): inhibitor; drug target
- PDE4A (phosphodiesterase 4A): inhibitor; drug target
- PDE4B (phosphodiesterase 4B): inhibitor; drug target

Compound: HT-0712
